DLGAP4 (Homo sapiens): relations recorded in curated interaction databases

DLGAP4 interacts with ABI2 (IntAct/BioGRID) [PMID 32296183]; ABL1 (IntAct) [PMID 17474147]; ALDH16A1 (IntAct/BioGRID) [PMID 32296183, 33961781]; ALYREF (BioGRID) [PMID 33961781]; ARHGAP17 (BioGRID) [PMID 35831314]; ATPAF2 (IntAct/BioGRID) [PMID 32296183]; BIN1 (IntAct/BioGRID/HPRD) [PMID 16275660]; CAMK2A (HPRD) [PMID 15044063]; CASK (BioGRID) [PMID 33961781]; CRK (IntAct) [PMID 17474147]; DDX1 (BioGRID) [PMID 35831314]; DERA (BioGRID) [PMID 33961781]; DISC1 (IntAct) [PMID 31413325]; DLG1 (BioGRID/HPRD) [PMID 9115257, 33961781]; DLG3 (BioGRID/HPRD) [PMID 9115257, 33961781]; DLG4 (IntAct/BioGRID/HPRD) [PMID 9115257, 21653829]; DLGAP2 (BioGRID) [PMID 33961781]; DVL2 (BioGRID) [PMID 34299191]; ENAH (BioGRID) [PMID 33961781]; ESR2 (IntAct) [PMID 21182203]; EXOC4 (HPRD) [PMID 12675619]; FHL3 (IntAct/BioGRID) [PMID 32296183]; FHL5 (IntAct/BioGRID) [PMID 32296183]; FKBP6 (IntAct/BioGRID) [PMID 32296183]; FYN (IntAct/BioGRID) [PMID 17474147, 32296183].
DLGAP4 interacts with GABARAPL2 (IntAct) [PMID 37219487]; GRB2 (IntAct) [PMID 17474147]; GRIN1 (HPRD) [PMID 10862698]; GRIN2D (HPRD) [PMID 10862698]; H2BC12L (IntAct/BioGRID) [PMID 30021884]; H2BC18 (IntAct/BioGRID) [PMID 30021884]; H2BC9 (IntAct/BioGRID) [PMID 30021884]; HMGN5 (IntAct/BioGRID) [PMID 30021884]; HNRNPAB (BioGRID) [PMID 35831314]; HSPA8 (BioGRID) [PMID 33961781]; HSPB8 (BioGRID) [PMID 33961781]; KCNJ2 (IntAct) [PMID 32541000]; KRAS (IntAct/BioGRID) [PMID 30194290, 34079125]; LIN7A (BioGRID) [PMID 33961781]; LIN7C (BioGRID) [PMID 33961781]; MAGEA6 (IntAct/BioGRID) [PMID 32296183]; MAGI3 (BioGRID) [PMID 33961781]; MOV10 (BioGRID) [PMID 22658674]; MPP7 (IntAct/BioGRID) [PMID 32296183, 33961781]; MTUS2 (IntAct/BioGRID) [PMID 32296183]; NCK1 (IntAct/BioGRID) [PMID 17474147, 32296183]; NCK2 (IntAct/BioGRID) [PMID 32296183]; NHERF1 (IntAct/BioGRID) [PMID 32296183]; NHERF2 (IntAct/BioGRID) [PMID 32296183]; NRAS (IntAct/BioGRID) [PMID 30194290].
DLGAP4 interacts with NXF1 (BioGRID) [PMID 22658674]; OCLN (BioGRID) [PMID 34079125]; PAK4 (BioGRID) [PMID 35831314]; PALS1 (IntAct/BioGRID) [PMID 32296183]; PARD6B (IntAct/BioGRID) [PMID 26496610]; PIK3R1 (IntAct) [PMID 17474147]; PLK2 (IntAct) [PMID 16169070]; PLOD1 (BioGRID) [PMID 35831314]; PLP2 (HPRD) [PMID 16169070]; PLS3 (BioGRID) [PMID 35831314]; PPP1R1B (IntAct/BioGRID/HPRD) [PMID 16169070]; PRDM16 (BioGRID) [PMID 33961781]; PRSS42P (BioGRID) [PMID 33961781]; RAC1 (BioGRID) [PMID 31871319]; RBKS (BioGRID) [PMID 35831314]; RHOB (BioGRID) [PMID 34079125]; RPS27A (HPRD) [PMID 16169070]; RTCB (BioGRID) [PMID 35831314]; SH3GL2 (IntAct/BioGRID) [PMID 21900206]; SH3RF1 (BioGRID) [PMID 32296183]; SHANK2 (BioGRID) [PMID 10527873]; SHANK3 (IntAct/BioGRID) [PMID 10527873, 21653829]; SNX1 (BioGRID) [PMID 33961781]; SORBS2 (IntAct/BioGRID/HPRD) [PMID 10521485, 32296183]; SQSTM1 (IntAct) [PMID 37219487].
DLGAP4 interacts with SRC (IntAct) [PMID 17474147]; SYNGAP1 (HPRD) [PMID 9620694, 15044063]; TRIM25 (BioGRID) [PMID 29117863]; TRIM67 (BioGRID) [PMID 36215168]; UBA52 (HPRD) [PMID 16169070]; UBASH3A (IntAct/BioGRID) [PMID 32296183]; UBB (IntAct/HPRD) [PMID 16169070]; UBC (BioGRID/HPRD) [PMID 16169070]; VASP (BioGRID) [PMID 33961781]; XRCC2 (BioGRID) [PMID 33961781].